Erythropoietin activates RAS
Homo sapiens, miEAA, miRPathDB Reactome mature

microRNAs (24):
hsa-let-7a-5p, hsa-miR-1255a, hsa-miR-1255b-5p, hsa-miR-125b-5p, hsa-miR-126-3p, hsa-miR-135a-5p, hsa-miR-143-3p, hsa-miR-145-5p, hsa-miR-200a-3p, hsa-miR-200b-3p, hsa-miR-200c-3p, hsa-miR-27a-3p, hsa-miR-27b-3p, hsa-miR-365a-3p, hsa-miR-429, hsa-miR-433-3p, hsa-miR-4632-3p, hsa-miR-4643, hsa-miR-541-5p, hsa-miR-543, hsa-miR-622, hsa-miR-6744-5p, hsa-miR-6894-3p, hsa-miR-98-5p
